Term: White-Sutton syndrome
Species: Homo sapiens
Database: DISEASES (Jensen lab), knowledge channel; confidence from 1 to 5
Description: An autosomal dominant intellectual developmental disorder that has material basis in an autosomal dominant mutation of the POGZ gene on chromosome 1q21.3.
Identifier: DOID:0070067
Synonyms: autosomal dominant mental retardation 37; intellectual disability-microcephaly-strabismus-behavioral abnormalities syndrome; MRD37; POGZ-RELATED CONDITION; POGZ-related disorders; WHSUS
Parent terms: is a autosomal dominant intellectual developmental disorder; is a syndrome; is a Craniofacial Abnormalities

Genes annotated directly (1):
- POGZ (pogo transposable element derived with ZNF domain): confidence 5, MedlinePlus
